Organism: Homo sapiens
Source: DSigDB
Evidence: PubChem bioassay activity

Targets (5):
- KCNH2 (potassium voltage-gated channel subfamily H member 2): Potency 31.6228 uM
- CYP19A1 (cytochrome P450 family 19 subfamily A member 1): Potency 49.052 uM
- ALDH1A1 (aldehyde dehydrogenase 1 family member A1): Potency 100.0 uM
- NFE2L2 (NFE2 like bZIP transcription factor 2): Potency 30.6379 uM; Potency 74.978 uM
- ESR1 (estrogen receptor 1): Potency 3.9811 uM; Potency 6.9288 uM

Compound: 4-nonylphenol
